Organism: Homo sapiens
Source: Enrichr library Rummagene signatures
Set type: gene sets mined from supplementary tables of open-access papers
Resource: https://rummagene.com/

Labelled up (988):
AAK1, ABCA7, ABCB9, ABHD16B, ABHD2, ABITRAM, ABLIM1, ABTB1, ACSS2, ACVR1, ACVR1B, ACVR1C, ACVR2A, ADAM8, ADCY6, ADGRL3, ADGRV1, ADK, ADRA1A, AFAP1L2, AFTPH, AGAP1, AGK, AGO4, AHNAK,
AHR, AHRR, AIM2, AKAP13, AMACR, AMIGO1, AMPD1, ANKH, ANKRD13C, ANTXR1, ANTXR2, ANXA1, APBB1, APH1B, APOBR, APOL1, APOL2, APPL2, AQP3, ARAP2, ARHGAP25, ARHGAP42, ARHGAP45, ARHGAP6, ARHGDIB,
ARID5B, ARL14EP, ARL4C, ARMC2, ARMC9, ARMCX1, ARMCX3, ARRDC2, ARRDC3, ARRDC4, ASB16, ASB2, ASB3, ASB7, ATF6B, ATG13, ATG2A, ATG2B, ATOSA, ATP6V1G2, ATXN1L, ATXN7L1, B2M, B3GALT4, B4GALT3,
BACH1, BACH2, BAIAP3, BAK1, BANK1, BBC3, BBS1, BBS12, BCAS3, BCL2, BCL2A1, BCL2L11, BDH2, BEX1, BEX2, BEX4, BFSP1, BIN2, BIRC2, BIRC3, BLK, BMERB1, BMF, BMI1, BMP8A,
BMP8B, BORCS6, BRD8, BROX, BRWD1, BTG1, BTG2, C1GALT1, C3AR1, CA2, CABLES1, CACNG6, CADM1, CALCOCO1, CALHM2, CALHM3, CARD11, CASP1, CASP4, CASP5, CASP8, CASTOR2, CASTOR3P, CATSPER1, CAV1,
CBLB, CBX6, CBX7, CCDC117, CCDC159, CCDC32, CCDC69, CCDC71L, CCM2, CCNDBP1, CCNG2, CCSER2, CD180, CD38, CD40, CD52, CD55, CD59, CD86, CD9, CDC42EP3, CDC42SE1, CDH4, CDIPT, CDK17,
CDKN1B, CDKN2AIP, CDKN2C, CDRT4, CEBPD, CEMIP2, CEP126, CEP19, CEP295NL, CEP68, CES1, CES1P1, CFHR3, CFHR4, CFLAR, CHD7, CHIC1, CHIC2, CHIT1, CHMP4C, CHN2, CHPF2, CHRM3, CHST11, CHST15,
CHST2, CHST7, CILK1, CIPC, CIRSR, CITED2, CKB, CLDND1, CLIC5, CLIP4, CLK1, CLN6, CMIP, CMTM1, CNNM3, COCH, COL9A1, COLGALT2, COMMD3-BMI1, CORO7, CPEB4, CPNE5, CPNE7, CREB3L4, CREBL2,
CREBRF, CRNKL1, CROT, CRYBB1, CSRNP1, CSRP2, CTBS, CTDSP2, CTSA, CTSF, CTSS, CXCR3, CXCR4, CXXC4, CYB5D2, CYLD, CYP1A1, CYTH1, CYTH4, CYTIP, DAPK1, DAPP1, DCAF8, DCBLD1, DCC,
DDI2, DDOST, DEDD2, DENND2C, DENND6A, DEPP1, DERL3, DIPK1A, DMBT1, DMP1, DNAJB9, DNAJC25, DNAJC25-GNG10, DNAJC27, DNAJC3, DOK2, DPEP2, DPEP3, DPF3, DRC2, DTX3L, DUSP1, DUSP11, DUSP28, DUSP4,
DUSP5, DUSP6, DYNC2LI1, DYNLRB2, DYNLT2B, DYNLT3, EFHC1, EGLN3, EHD1, EIF2AK3, ELAPOR2, ELF1, ELK3, ELOVL4, ELOVL6, ELOVL7, EMB, ENDOD1, ENPP4, ENPP7, EOMES, EPAS1, EPC2, ERBIN, ERN1,
ETFRF1, ETS1, EVA1B, EVI2A, EVI5L, EXT1, EZH1, F2R, F2RL3, FAM110B, FAM117A, FAM171B, FAM174B, FAM222A, FAM227B, FAM228B, FAM229B, FAM3C, FAM89B, FAR2, FAT1, FAT4, FBLN5, FBXL3, FBXL8,
FBXO32, FBXO33, FCER1G, FCER2, FCHO2, FCMR, FCRL2, FCRLB, FGD3, FGF12, FGF13, FGGY, FGR, FHIP2A, FICD, FILIP1, FLNA, FMO4, FNIP2, FOS, FOXD1, FOXI3, FOXO3, FOXO4, FOXP1,
FOXP2, FRAT1, FRMD6, FURIN, FUZ, FZD7, GAB1, GAB2, GAB4, GABARAPL1, GABARAPL2, GABARAPL3, GABRG2, GADD45A, GADD45B, GALNT10, GALNT2, GALNT3, GALNT4, GALNT7, GATA3, GBP1, GBP2, GBP3, GDF6,
GFOD1, GGT7, GLG1, GLUL, GMFG, GNG4, GOLPH3L, GOSR2, GPANK1, GPR137B, GPR15, GPR155, GPR157, GPR75-ASB3, GPRIN3, GPSM3, GRAP, GRAPL, GSN, GTF2B, GUCY1A1, GUCY1B1, GZMB, GZMH, H1-2,
H1-3, H2AC4, H2AC8, H2BC13, H2BC5, H3C13, H3C14, H3C15, H3C2, H4C1, H4C11, H4C12, H4C13, H4C14, H4C15, H4C16, H4C2, H4C3, H4C4, H4C5, H4C6, H4C8, H4C9, HACD1, HAVCR2,
HBP1, HDAC7, HECA, HENMT1, HEXIM1, HEY1, HGSNAT, HHAT, HID1, HIVEP2, HIVEP3, HLA-DMA, HLX, HMOX1, HOMER2, HOPX, HOXA1, HPGD, HPN, HS6ST2, HSD11B1, HSD17B11, HSH2D, HTR2C, HYCC1,
ICOSLG, ID3, IER5L, IFI27, IFI27L1, IFI27L2, IFNLR1, IFT20, IGF1, IGF1R, IGFBP3, IGFBP7, IGFLR1, IGLL1, IGLL5, IL10, IL10RA, IL16, IL24, IL2RG, IL6ST, INAVA, ING4, INPP5K, IP6K1,
IQGAP2, IRAK2, IRF1, IRF2BPL, IRF9, IRS1, IRS2, IRS4, ISCA1, ISG20, ITGB1, ITGB5, ITGB7, ITM2B, ITPRIPL2, JAK1, JCHAIN, JHY, JSRP1, JUN, JUNB, KBTBD3, KCNA2, KCNA3, KCNK1,
KCNK12, KCNMB4, KCTD20, KHNYN, KIAA0513, KIAA1549, KIAA1671, KIDINS220, KIFAP3, KLC4, KLF2, KLF3, KLF8, KLHL21, KLHL24, KLHL27, KRCC1, KRT18, KYNU, LAIR1, LAIR2, LAT, LAX1, LBH, LBHD1,
LBX2, LCA5, LDHD, LGALS3, LIG4, LILRA1, LILRA2, LILRA3, LILRA4, LILRA6, LILRB1, LILRB2, LILRB5, LITAF, LMBR1L, LMBRD1, LMCD1, LNP1, LPIN1, LRP10, LRRN1, LRRTM4, LURAP1L, LY6E, LY9,
LY96, LYRM1, LZTFL1, MAB21L3, MAF, MAF1, MAFB, MAFF, MAL, MAL2, MAML2, MAN1A1, MAN1C1, MANEA, MAOA, MAP10, MAP1LC3B, MAP1LC3B2, MAP3K1, MAP3K5, MAP4K3, MAP7D1, MARCKS, MAT2B, MAVS,
MB21D2, MBP, MCL1, MDK, MED13L, MEGF10, MEI1, MEIS1, MET, MFGE8, MGAT3, MIMS2, MINDY1, MKRN1, MKRN4P, MLC1, MME, MMP13, MMP16, MNDA, MOAP1, MOB2, MORC1, MOSPD1, MPPED2,
MPZL3, MRNIP, MRPL10, MT1X, MT2A, MTHFR, MTMR11, MTRR, MTURN, MXD1, MXRA7, MYADM, MYBPC2, MYO1F, N4BP2L1, NABP1, NAP1L2, NAPSA, NAT1, NAT2, NBDY, NBR1, NCOA2, NCOA3, NECAP2,
NECTIN3, NEK7, NELL2, NF1, NFATC2, NHERF1, NHLRC4, NIBAN1, NKAIN2, NKG7, NLRP1, NMRK1, NOMO1, NOMO2, NOMO3, NPTXR, NR3C1, NRAS, NRG1, NRG3, NRIP1, NSD2, NSG2, NT5C2, NT5E,
NTAN1, NTF3, NTMT2, NUAK2, NUB1, NXPE3, OAS1, OPTN, ORAI2, ORAI3, OS9, OSCP1, OSTF1, OSTM1, OTUD1, OTUD5, OXTR, P2RX1, P2RX7, P2RY10, PARM1, PARP14, PARP8, PARP9, PBXIP1,
PCDH1, PCDH18, PCDHA6, PCDHA8, PCMTD1, PCMTD2, PDCD4, PDCL3, PDE3B, PDGFC, PDK2, PEAK1, PELI1, PELI2, PIGR, PIK3C2A, PIK3CG, PIK3IP1, PIK3R5, PIM1, PIM2, PINK1, PKHD1, PKIG, PLA2G15,
PLAC8, PLAG1, PLCD1, PLCL1, PLEKHA7, PLEKHM1, PLEKHM3, PLK2, PLPP6, PLSCR1, PMEPA1, PNPLA2, PNPLA8, POC1B-GALNT4, POU2AF1, PPM1A, PPP1R15A, PPP1R16B, PPP1R9A, PPP3CA, PRDM5, PRICKLE2, PRKCQ, PROS1, PRPS1,
PRR15, PRSS38, PYHIN1, RAB29, RAB30, RAB37, RAB39B, RAB43, RAB4B, RAB5B, RAI2, RALGPS2, RAP1A, RAPGEF1, RAPGEF2, RARG, RASA1, RASGEF1B, RASGRP3, RB1CC1, RBBP6, RBKS, RBL2, RBM38, RBM41,
RCBTB2, RDH10, REEP5, RELB, RESF1, RFTN1, RGL1, RGS1, RGS20, RGS3, RGS6, RHOB, RHOH, RICTOR, RIOK3, RND3, RNF103, RNF122, RNF146, RNF5, RORB, RPS6KA6, RSPH3, RSRP1, RTL5,
RTP4, RUFY3, RUNX2, RWDD2A, RXRB, S100A13, S100A6, SAT1, SATB1, SCN3A, SCN9A, SCRN2, SDR16C5, SECISBP2L, SEL1L3, SELENOP, SELL, SELPLG, SEMA3D, SEMA4B, SEMA6D, SENP6, SERINC1, SERINC5, SERPINB8,
SERPINE2, SERTAD1, SERTAD2, SESN3, SFT2D3, SGPP1, SGSH, SIAE, SIRAL1, SIRPB1, SIRPG, SIRT5, SLA, SLAMF7, SLC12A6, SLC16A3, SLC22A10, SLC22A25, SLC22A9, SLC25A45, SLC25A46, SLC26A11, SLC27A6, SLC29A3, SLC2A5,
SLC30A1, SLC30A7, SLC33A1, SLC37A2, SLC38A10, SLC43A2, SLC44A1, SLC44A5, SLC45A4, SLC49A4, SLC9A9, SLCO3A1, SLFN12, SLFN12L, SLU7, SMAD3, SMAP1, SMIM14, SMOX, SMPDL3A, SNRNP35, SNX18, SNX29, SNX29P2, SNX9,
SOCS1, SOCS6, SORT1, SOS1, SP110, SPACA3, SPACA9, SPATA7, SPINK13, SPINK2, SPN, SPOCK1, SPRR2A, SPRR2B, SPRR2D, SPRR2E, SPRR2F, SPRR2G, SPSB1, SQSTM1, SRGN, SRP19, SSUH2, ST6GAL1, ST6GALNAC5,
ST8SIA2, ST8SIA4, STARD5, STAT1, STK38, STXBP5L, SUN2, SYNE2, SYNM, SYT11, SYTL2, TAFA5, TAS1R3, TASL, TBC1D14, TBC1D15, TBC1D9, TC2N, TCAF1, TCAF2, TCAF2C, TCP11L2, TEKTIP1, THBS1, THBS3,
THEMIS2, THSD4, TIMD4, TIMP1, TIPARP, TLE1, TLE3, TLR1, TLR4, TMC6, TMCC2, TMEM115, TMEM123, TMEM127, TMEM140, TMEM164, TMEM260, TMEM45A, TMEM86A, TMSB10, TMTC2, TMX4, TNFRSF10A, TNFRSF10B, TNFRSF10C,
TNFRSF10D, TNFSF10, TNKS2, TNN, TNNC1, TP53INP1, TPBG, TPRG1L, TPST2, TRAF3IP3, TRAF6, TRANK1, TRAPPC3, TREML2, TRERF1, TRIB2, TRIM23, TRIM38, TSC22D3, TSHR, TSPAN33, TUSC3, TUT7, TXNIP, U2AF1L4,
UBE2B, UBE2D1, UBE2G1, UBE2J1, UBE2QL1, UBL3, UBR2, UBXN10, UCP2, UGT2A1, UGT2A2, ULK1, UNKL, USP38, USP53, UTP3, VAMP5, VDR, VOPP1, VPREB1, VPS28, VPS37B, VPS39, VSIG1, VSIR,
VWA5A, VWA7, VWC2, WDR19, WDR25, WDR26, WDR45, WDR72, WDSUB1, WDTC1, WFS1, WIPF1, WNT5B, WWTR1, XRN1, YIPF1, YPEL2, YPEL3, YPEL5, ZBP1, ZBTB44, ZBTB7C, ZC3HAV1L, ZDHHC14, ZER1,
ZFAND5, ZFAND6, ZFP36, ZFP36L2, ZFP37, ZFYVE1, ZMYM5, ZNF394, ZNF532, ZNF655, ZSCAN26, ZSWIM4, ZSWIM8

Set: PMC6890440-CAS-110-3695-s002.xlsx-H929 Up-Regulated genes-Table S1 List Of Up-Regulated Genes In RNA-seq Data 1 5 Fold-Changes In MM 1S And H929 Cells After TAS-117 Treatment
Study: PMC6890440
